C19orf33 (Homo sapiens): relations recorded in MSigDB transcription factor motif sets

C19orf33 has its expression controlled by BACH1; JUN; PBX1.